Transcription factor: ZNF620 (zinc finger protein 620)
Species: Homo sapiens
Database: ChEA3 tissue library, osteoblast
Content: genes co-expressed with the factor in samples of this tissue

Co-expressed genes (300):
CEACAM1, DRAXIN, FDXR, BDH1, RND2, FXYD2, AK7, CEP76, NHLH2, SPRYD4, GNG4, AC010970.2, NDRG2, POLR3G, MAP3K15, PELP1, RNFT2, GPS2, PAAF1, NOP9, NSG1, PRRG4, PXMP4, TIPE1, LLGL2,
FBL, APOBEC3G, CCL5, RPUSD4, ASRGL1, ORC4, SLC52A1, STARD10, INAVA, ORC6, PNPT1, LCE1B, MYH16, GNL1, CMSS1, RP11-849H4.2, MRPS5, KIAA1958, GAMT, SEMA6B, CHEK2, RPS3, HINFP, GGA2, SPIRE2,
ISG15, FAAP24, KIF5A, RP11-465B22.3, CDKN2A, NPM1, PPP1R16B, TRUB2, UBE2S, GAST, ABCG1, RTBDN, TLCD3B, RPS6KA5, RPL29, C17orf75, PPM1G, NDUFV3, TMEM40, WDR74, RPL15, ISG20, SLC50A1, TAF8, RPSA,
PLAAT4, IK, CA11, HAP1, SLC12A5, VSIG1, CFAP251, PDE6G, WDR43, OASL, MAST1, MYL6B, CD34, ASB3, LYRM4, PYHIN1, POLR2J4, STAP2, LGALS9C, HSD17B7P2, TUBD1, PADI4, GEMIN6, GREB1, CYP4F3,
HMCN2, GSTZ1, SLC16A10, AQP6, AURKA, IFI27, APOC1, UBALD2, ISY1, RPL12, RPS6, KLC3, MRPL48, RPL36, VRK1, RNF157, RPL8, COX6B2, CYFIP2, ARL5C, PNPLA4, RUNDC3A, UBXN1, MTFMT, CHRNA7,
ACBD7, RPS11, RPLP1, PSMB3, NABP2, MCF2L2, CREB3L3, MED9, NDUFAF6, PRKAB1, TMEM106C, NAXE, MFSD2B, BCAS4, RRP8, RPL23AP42, ZNF90, CHGB, ARRB2, MYOZ3, PINLYP, HTR3E, SHF, RPL35, SLC34A1,
PHF19, CENPI, AP4S1, CACNA1S, CEACAM22P, NSMCE2, BTNL9, CEP43, ALDH1L1, SVOPL, LIN52, CACNG8, RPL9, PIH1D1, MMACHC, PSMB6, FAM74A4, ATP5MC2, RPS10, C1orf115, CENPB, SNX8, DEFA1, COX5B, BABAM1,
HIRIP3, XTBD1, MRPL45, CFAP92, H2BC26, CENPH, PALM3, DGCR6L, SLAMF7, RPUSD3, PARPBP, ACAT2, COMMD4, GRAP2, PABIR3, CIMIP5, RPL24, RPS29, TAF15, C19orf48P, RPL13A, RP11-216M21.1, LAMC3, ASGR1, MRPS18B,
STOML2, RPLP0, SPC25, C12orf43, RPL13, ERBB3, ARHGAP11B, CENPL, CAMK1, PIN1, BAG1, H1-0, RPL35A, FUT1, FA2H, P2RX5-TAX1BP3, RPS16, ADGRV1, AC110926.4, PTTG1, CENPV, DPYSL5, SNRPD2, ST13, EIF3H,
ROPN1B, LAT2, SLC15A3, LRTOMT, LAS1L, ENSA, PTAFR, CARD11, C15orf40, IGHVII-30-43, SAP18, SLC9A4, MRPL21, ZSCAN5A, RP11-566K19.12, C12orf60, MRPS11, SKA2, SYP, PLEKHA4, SLC44A4, L2HGDH, DNAH3, PSMA6, MRPS15,
ZMAT5, PCDH11Y, CHAF1A, EIF3G, COX5A, C2CD3, GBP4, SLC68A1, MACROD1, RPL14, NECTIN4-AS1, PACRGL, CIAO2A, SCAND1, ZNF114, MRPL22, TSLIG3C, MORN3, NFKBIB, TAF7L, PLEKHG6, FREM2, SLC11A1, MFAP1, ZSWIM9,
PLEKHB1, PAFAH1B3, RPL19, KNSTRN, SUV39H2, RPS18, TSR2, NDUFS8, NOSIP, USHBP1, FAM241B, RBM38, NFKBIL1, IFI44L, LAIR1, AL354828.2, MFSD6L, ZBTB8B, DNAAF1, OLA1, PSMD9, PHF5A, MAG, MAP3K9, AFMID
